mushroom body output neuron 1
Drosophila melanogaster, Alliance of Genome Resources curated wild-type expression

A bilateral, glutamatergic neuron whose cell body is located on the superior neuropils, anterior to the pars intercerebralis of the adult brain (Tanaka et al., 2008; Aso et al., 2014). The cell body fiber travels ventrally towards the medial lobe, arborizing in the anterior layer of beta' lobe slice 2 and the most medial segment of the gamma lobe (slice 5) (Tanaka et al., 2008). The main fiber then enters the opposite gamma lobe, arborizes in the beta' lobe slice 2 and gamma lobe slice 5. The major axon projects ipsilaterally to the superior medial protocerebrum (SMP), whereas a very thin axon projects to the crepine and SMP in the other hemisphere. There is one neuron of this type per hemisphere (Aso et al., 2014; Li et al., 2020). It develops from the larval MBON-k1 (Truman et al., 2023). These neurons have synaptic connections with protocerebral anterior medial (PAM) cluster neurons in the SMP and in the tip of the mushroom body horizontal lobe (Owald et al., 2015). It is involved in the retrieval of long term memory associated with water reward (Shyu et al., 2017) as well as medium and long term aversive memory (Bouzaiane et al., 2015).

Identifier: FBbt:00100234
Synonyms: M6; MB-M6; MBON-01; MBON-gamma5beta'2a; MBON01; mushroom body medial lobe arborizing neuron 6
Parent terms: is a supraesophageal ganglion neuron; is a adult typical mushroom body output neuron; is a adult SMPad3 lineage neuron; is a primary interneuron; is a adult glutamatergic neuron

Genes expressed here (1):
- CG17646 (uncharacterized protein): (adult stage, in situ reporter)
